glyoxal catabolic process
Danio rerio, Gene Ontology annotations

The chemical reactions and pathways resulting in the breakdown of glyoxal.

Identifier: GO:1903190
Synonyms: glyoxal breakdown; glyoxal catabolism; glyoxal degradation
Parent terms: is a aldehyde catabolic process; is a glyoxal metabolic process
Aspect: biological process
Evidence codes: IEA electronic annotation

Genes annotated directly (1):
- park7 (parkinson protein 7): involved in, IEA
